microRNA set: postsynaptic intermediate filament cytoskeleton (GO:0099160)
Species: Homo sapiens
Database: miEAA, GO Annotations indirect mature

microRNAs (9):
hsa-miR-128-3p hsa-miR-376a-3p hsa-miR-155-5p hsa-miR-32-5p hsa-miR-381-5p hsa-miR-101-3p hsa-miR-124-3p hsa-let-7a-5p hsa-miR-335-5p
